Pick's disease
Saccharomyces cerevisiae S288C, Alliance of Genome Resources disease annotations

A frontotemporal dementia that is characterized by a spectrum of neuropsychiatric symptoms ranging from those that affect the patient's personality to those that cause a decline in cognitive function.

Identifier: DOID:11870
Synonyms: circumscribed lobar atrophy of the brain; circumscribed lobar brain atrophy; dementia in Pick's disease; dementia with lobar atrophy and neuronal cytoplasmic inclusions; Lobar Atrophy (Brain); Lobar Atrophy Of Brain
Parent terms: is a frontotemporal dementia
Evidence codes: IEA electronic annotation; ISS sequence or structural similarity

Associated genes (2):
- SKO1 (Sko1p): marker via orthology, IEA based on ATF2 (Hsa)
- TUB2 (beta-tubulin): implicated, ISS based on TUBB3 (Hsa) PMID:25860149
